Set: GOBP_L_PROLINE_BIOSYNTHETIC_PROCESS
Species: Homo sapiens
Database: MSigDB 2026.2.Hs, GO biological process
Description: L-proline biosynthetic process
Exact source: GO:0055129

Members (6):
ALDH18A1 NOXRED1 OAT PYCR1 PYCR2 PYCR3
